Curated Gene Ontology annotations of one organism
Evidence codes: EXP inferred from experiment; IDA direct assay

extracellular region (cellular component, GO:0005576)
- P49121 (Basic phospholipase A2 homolog MT1): located in, EXP PMID:8579368
- P0CC16 (L-amino-acid oxidase): located in, IDA PMID:10441379

killing of cells of another organism (biological process, GO:0031640)
- P0CC16: involved in, IDA in interaction with taxon 9606 PMID:10441379

venom-mediated hemorrhage (biological process, GO:0044358)
- P0CC16: involved in, IDA in interaction with taxon 10090 PMID:10441379

FMN binding (molecular function, GO:0010181)
- P0CC16: enables, IDA PMID:10441379

L-amino-acid oxidase activity (molecular function, GO:0001716)
- P0CC16: enables, IDA PMID:10441379

L-phenylalaine oxidase activity (molecular function, GO:0106329)
- P0CC16: enables, EXP PMID:10441379

protein homodimerization activity (molecular function, GO:0042803)
- P0CC16: enables, IDA PMID:10441379

toxin activity (molecular function, GO:0090729)
- P0CC16: enables, IDA in interaction with taxon 10090 PMID:10441379

Organism: Agkistrodon laticinctus
